# ciliary basal body organization (GO:0032053)

Organism: Homo sapiens
Source: miEAA, GO Annotations indirect mature

microRNAs (71):
hsa-let-7b-5p hsa-let-7e-5p hsa-miR-106b-5p hsa-miR-124-3p hsa-miR-1251-3p hsa-miR-1278 hsa-miR-129-2-3p hsa-miR-129-5p hsa-miR-1304-3p hsa-miR-153-5p hsa-miR-17-5p hsa-miR-1915-3p hsa-miR-193b-3p hsa-miR-1976 hsa-miR-20a-3p hsa-miR-20a-5p hsa-miR-20b-5p hsa-miR-3153 hsa-miR-3194-3p hsa-miR-3609 hsa-miR-3622b-5p hsa-miR-3667-3p hsa-miR-3672 hsa-miR-3679-3p hsa-miR-431-5p
hsa-miR-4326 hsa-miR-4524a-3p hsa-miR-4668-5p hsa-miR-4691-5p hsa-miR-4695-3p hsa-miR-4711-3p hsa-miR-4726-3p hsa-miR-4766-5p hsa-miR-4772-3p hsa-miR-4797-5p hsa-miR-495-5p hsa-miR-5007-5p hsa-miR-500a-5p hsa-miR-500b-3p hsa-miR-5193 hsa-miR-519d-3p hsa-miR-548ah-5p hsa-miR-5691 hsa-miR-628-5p hsa-miR-660-3p hsa-miR-6733-3p hsa-miR-6733-5p hsa-miR-6734-3p hsa-miR-6736-3p hsa-miR-6739-5p
hsa-miR-6747-3p hsa-miR-6749-3p hsa-miR-6752-3p hsa-miR-6764-5p hsa-miR-6778-3p hsa-miR-6787-3p hsa-miR-6791-3p hsa-miR-6792-3p hsa-miR-6805-3p hsa-miR-6829-3p hsa-miR-6836-3p hsa-miR-6840-3p hsa-miR-6864-3p hsa-miR-6879-3p hsa-miR-6890-3p hsa-miR-7113-3p hsa-miR-8055 hsa-miR-8062 hsa-miR-924 hsa-miR-93-5p hsa-miR-99b-3p
